Knl1 subunit (KNL1)
Drosophila melanogaster, FlyBase gene groups

Identifier: FBgg0001872
Parent terms: subgroup of Kmn protein network (KMN)

Members (1):
- Spc105R (Spc105-related)
